microRNA set: AAUGGCU
Species: Gallus gallus
Database: miEAA, miRBase Seed family mature

microRNAs (1):
- gga-miR-7464-5p
